# RNA 7-methylguanosine cap binding

Organism: Schizosaccharomyces pombe
Source: Gene Ontology annotations
Aspect: molecular function
Evidence codes: IBA biological aspect of ancestor; IC inferred by curator; IDA direct assay; IEA electronic annotation; ISO sequence orthology

Binding to a 7-methylguanosine group added cotranscriptionally to the 5' end of RNA molecules transcribed by polymerase II.

Genes annotated directly (6):
- cbc1 (nuclear cap-binding complex large subunit): enables, IC
- cbc2 (nuclear cap-binding complex large subunit): enables, IBA
- cbc3 (RNA cap binding protein cbc3): enables, IEA; ISO
- nhm1 (m7G(5')pppN diphosphatase): enables, IDA PMID:12366830; IBA
- tif45 (translation initiation factor eIF4E tif45): enables, IBA
- tif452 (translation initiation factor eIF4E, 4F complex E subunit): enables, IBA

Identifier: GO:0000340
Synonyms: RNA m7G cap binding
Parent terms: is a RNA cap binding
